Set: HLA-C
Species: Homo sapiens
Database: Enrichr library BioPlex 2017
Set type: proteins that physically interact with the named protein or belong to its complex
Resource: http://bioplex.hms.harvard.edu/

Genes (35):
- ADAM33 (ADAM metallopeptidase domain 33)
- ASIC4 (acid sensing ion channel subunit family member 4)
- ATP1B3 (ATPase Na+/K+ transporting subunit beta 3)
- B2M (beta-2-microglobulin)
- CDC50A (cell division cycle 50 P4-ATPase accessory subunit A)
- CISD2 (CDGSH iron sulfur domain 2)
- CNNM1 (cyclin and CBS domain divalent metal cation transport mediator 1)
- DNAJC1 (DnaJ heat shock protein family (Hsp40) member C1)
- FAM3C (FAM3 metabolism regulating signaling molecule C)
- GABRA3 (gamma-aminobutyric acid type A receptor subunit alpha3)
- GPR50 (G protein-coupled receptor 50)
- HLA-A (major histocompatibility complex, class I, A)
- HLA-B (major histocompatibility complex, class I, B)
- HLA-E (major histocompatibility complex, class I, E)
- HLA-F (major histocompatibility complex, class I, F)
- HLA-G (major histocompatibility complex, class I, G)
- HMOX1 (heme oxygenase 1)
- HTR3A (5-hydroxytryptamine receptor 3A)
- ITGA6 (integrin subunit alpha 6)
- LIPG (lipase G, endothelial type)
- LOC100507680
- MAD2L2 (mitotic arrest deficient 2 like 2)
- NEK4 (NIMA related kinase 4)
- NETO2 (neuropilin and tolloid like 2)
- NUS1 (NUS1 dehydrodolichyl diphosphate synthase subunit)
- PRXL2A (peroxiredoxin like 2A)
- PTCH1 (patched 1)
- SCARB1 (scavenger receptor class B member 1)
- ST6GAL1 (ST6 beta-galactoside alpha-2,6-sialyltransferase 1)
- ST8SIA4 (ST8 alpha-N-acetyl-neuraminide alpha-2,8-sialyltransferase 4)
- TCTN2 (tectonic family member 2)
- TMED6 (transmembrane p24 trafficking protein 6)
- TMEM223 (transmembrane protein 223)
- TSHB (thyroid stimulating hormone subunit beta)
- UFSP2 (UFM1 specific peptidase 2)
